Curated gene-disease associations, Comparative Toxicogenomics Database
Organism: Homo sapiens
Each line gives the genes, then the name.

ANKH (OMIM 118600) -> Chondrocalcinosis 2
EBP (PMID 18176751) -> Chondrodysplasia Punctata
PEX7 (PMID 9090381) -> Chondrodysplasia Punctata, Rhizomelic
GDF5 (OMIM 200700) -> Chondrodysplasia, Grebe type
BMPR1B (PMID 15805157) -> Chondrodysplasia, acromesomelic, with genital anomalies
PTH1R (OMIM 215045) -> Chondrodysplasia, blomstrand type
IDH1 (PMID 22057234, 25895133); IDH2 (PMID 22057234, 25895133) -> Chondroma
COL2A1 (PMID 23770606); EXT1 (OMIM 215300) -> Chondrosarcoma
NR4A3 (OMIM 612237) -> Chondrosarcoma, Extraskeletal Myxoid
TBXT (PMID 19801981, 23064415) -> Chordoma
CACNA2D2 (PMID 14660671); NKX2-1 (OMIM 118700) -> Chorea
NKX2-1 (OMIM 610978) -> Choreoathetosis, Hypothyroidism, And Neonatal Respiratory Distress
SLC2A1 (OMIM 601042) -> Choreoathetosis-Spasticity, Episodic
IL1A (PMID 21493953) -> Chorioamnionitis
PNPLA6 (OMIM 215470) -> Chorioretinal Dystrophy, Spinocerebellar Ataxia, and Hypogonadotropic Hypogonadism
PRPH2 (OMIM 613105) -> Choroidal Dystrophy, Central Areolar 2
VEGFA (PMID 16680105) -> Choroidal Neovascularization
GUCY2D (OMIM 215500) -> Choroidal sclerosis
CHM (OMIM 303100) -> Choroideremia
CHRNA7 (OMIM 612001); KLF13 (OMIM 612001) -> Chromosome 15q13.3 Microdeletion Syndrome
KANSL1 (PMID 22544363, 22544367); TP53 (PMID 14961032) -> Chromosome 17 deletion
KANSL1 (OMIM 610443) -> Chromosome 17q21.31 Deletion Syndrome
GJA5 (OMIM 612474); GJA8 (OMIM 612474) -> Chromosome 1q21.1 Deletion Syndrome, 1.35-Mb
SATB2 (OMIM 612313) -> Chromosome 2q32-Q33 Deletion Syndrome
CAV3 (PMID 21082655); OXTR (PMID 21082655); SRGAP3 (PMID 21082655) -> Chromosome 3, monosomy 3p25
RPS14 (OMIM 153550) -> Chromosome 5q Deletion Syndrome
CDKN2A (PMID 21526190); RAD51D (PMID 27924006) -> Chromosome Deletion
POT1 (PMID 23502782) -> Chromosome Disorders
ABCB4 (PMID 29808285) -> Chronic Disease
SCN9A (PMID 21634377) -> Chronic Pain
CXCL12 (PMID 20731768); TNFSF11 (PMID 20731768) -> Chronic Periodontitis
IL1R1 (OMIM 259680) -> Chronic recurrent multifocal osteomyelitis
GPSM2 (PMID 22578326) -> Chudley-Mccullough syndrome
SAR1B (OMIM 246700) -> Chylomicron retention disease
DNAAF2 (OMIM 612518) -> Ciliary Dyskinesia, Primary, 10
RSPH4A (OMIM 612649) -> Ciliary Dyskinesia, Primary, 11
RSPH9 (OMIM 612650) -> Ciliary Dyskinesia, Primary, 12
DNAAF1 (OMIM 613193) -> Ciliary Dyskinesia, Primary, 13
HYDIN (OMIM 608647) -> Ciliary Dyskinesia, Primary, 5
NME8 (OMIM 610852) -> Ciliary Dyskinesia, Primary, 6
